Organism: Mus musculus
Source: Gene Ontology annotations
Aspect: molecular function
Evidence codes: IBA biological aspect of ancestor; IEA electronic annotation; IMP mutant phenotype; ISO sequence orthology; ISS sequence or structural similarity

Genes annotated directly (1):
- Gars1 (glycyl-tRNA synthetase 1): enables, IMP (occurs in brain) PMID:19470612; IEA; ISS; IBA; 1 more

GO term: glycine-tRNA ligase activity
Catalysis of the reaction: ATP + glycine + tRNA(Gly) = AMP + diphosphate + glycyl-tRNA(Gly).
Identifier: GO:0004820
Synonyms: glycyl-tRNA synthetase activity
Parent terms: is a aminoacyl-tRNA ligase activity
